Organism: Bos taurus
Source: Gene Ontology annotations
Aspect: molecular function
Evidence codes: IEA electronic annotation

Genes annotated directly (2):
- SLC47A2 (solute carrier family 47 member 2): enables, IEA
- SLC47A1 (solute carrier family 47 member 1): enables, IEA

GO term: polyspecific organic cation:proton antiporter activity
Enables the transfer of various organic cations in exchange for a proton, according to the reaction: H+(out) + organic cation(in) = H+(in) + organic cation(out). The transported substrates are usually toxic molecules, drugs and xenobiotics.
Identifier: GO:0140968
Parent terms: is a proton transmembrane transporter activity; is a antiporter activity
